Organism: Homo sapiens
Source: Orphanet rare diseases and associated genes

Associated genes (1):
- FGFR3 (fibroblast growth factor receptor 3): disease-causing germline mutation(s) (gain of function), PMID:23149434

Disease: Achondroplasia
A primary bone dysplasia with micromelia characterized by rhizomelia, exaggerated lumbar lordosis, brachydactyly, and macrocephaly with frontal bossing and midface hypoplasia.
Identifier: ORPHA:15
Parent terms: is a Primary bone dysplasia with micromelia; is a FGFR3-related chondrodysplasia
